Kinome_2073
Homo sapiens, DSigDB

Evidence: kinase inhibitor profiling, Roche panel

Targets (2):
- AURKB (aurora kinase B): Ki 5.01187 nM
- KDR (kinase insert domain receptor): Ki 12.5893 nM
